Transcription factor: CUX2 (cut like homeobox 2)
Species: Homo sapiens
Database: ChEA3 tissue library, colon
Content: genes co-expressed with the factor in samples of this tissue

Co-expressed genes (300):
RP11-492D6.3, TCEANC, AL049829.1, EEF1A1P31, NF1P9, CTC-359D24.3, SOX11, OR6R2P, SPMIP8, GALNT16, SRL, GPLD1, TCAM1P, THUMPD3P1, SHMT1P1, VXN, MC5R, RP5-892F13.2, RP11-177C12.1, SEPHS1P6, RP11-130L8.3, RP11-566K19.5, CNOT6LP1, DLG2, BANF1P3,
RPL6P27, MAGED4, NPM1P29, SNX25P1, RGMA, SYCE2, BLZF2P, CTD-2158P22.1, AC078899.1, RP11-270C12.3, ELAVL4, GDF10, NPAS4, PCDHGA1, TUBE1, KLHL26, RND2, LURAP1, PTGIR, KCNA2, RP11-231C18.3, SLC1A2, NHLH2, PCDHB10, GPX1P2,
LRRN1, TEX101, FCRLB, C10orf143, AC016712.1, ASIC4, SUMO4, RBM43, GTF2IRD2P1, RPS7P11, HOXB4, SLC6A5, C19orf44, EPHA3, FOXD3, TLCD3B, GNAQP1, DOK6, RNASE10, GABRB3, TRIM58, SEPTIN14, FEZ1, BRD7P4, MYO15A,
DMGDH, DCC, PAK5, RP11-446E9.1, ERBB4, SLC2A3P4, NOTO, RSL24D1P1, CABP4, ARK2C, SNHG33, C1orf167, CROCCP3, HOATZ, RTL5, CPT1C, PTPRVP, RFX4, GRIA1, RPS7P1, ZNF728, SOX15, WNT9B, SLC2A11, FABP7,
RP11-473P24.2, MAPK4, AC002310.11, AC008132.13, CORIN, RPL32P3, ADCY2, LRRC55, GPR173, B3GAT1, OLFM2, RP11-455G16.1, ZNF549, ADCYAP1R1, STMP1, STRC, OR7D2, DPY19L1P1, TTC16, FAM120A2P, RP11-61N20.3, CCDC158, FOXO6, GOLGA8J, SEC14L6,
SYP, GPR141, ZNF483, SEZ6L, ADGRG2, CAND2, FRMPD1, ASTN1, SNTG1, FRMPD3, DCX, SRGAP3, SPATA33, VSTM2B, PRKCE, TSSK3, STON1-GTF2A1L, TMEM67, IHO1, PAK3, ISLR2, GJC1, GAD2, SYT11, DNAJC18,
TMEM196, ZNF568, ZNF233, ZNF274, DGKB, SLC2A9, NEK5, TTYH1, SUGT1P1, GDAP1L1, EEF1AKMT3, LVRN, FAM181B, AP4S1, ADD2, KCND1, PRTG, TMEM86A, RP11-44D5.1, DZANK1, CLEC4E, SLC17A6, RP11-308D16.2, OPA3, MAP3K10,
WNK3, GPC2, SCUBE2, KIF5A, H3-7, DRAXIN, DSCAM, SIMC1, THAP8, TRO, ST8SIA2, CSDC2, C3orf70, P2RX3, CCDC160, NTN1, ERC2, PEAK3, PCDHGB6, DPYSL5, KCNAB1, ACTL6B, SCN3B, MEGF10, KCNC1,
ZNF486, FAM181A, ELAVL3, DNAJB5, EEF1A1P6, NPAS3, WNT7A, NCAN, RPL21P122, GALNT17, FAM120C, CDH20, PHF21B, GREB1, SSR4P1, LIAS, PTPRZ1, RP11-111M22.2, SDK2, CELSR2, ZC3H12B, FGD1, ROBO2, ZNF571, CTD-2554C21.1,
RPL13AP25, ATCAY, DAAM1, SEMA5B, CRYGD, NFX1, CNTN2, ACBD7, MEX3B, JAKMIP2, IGLON5, SCRT2, MYO18A, NHLH1, SCRT1, OR4N3P, STMN4, PLPPR3, FNDC5, NSG2, SOX3, CD200R1, NKAIN1, TRAPPC13P1, CACNG7,
TUBA1A, LIPT2, IGDCC3, ABCC9, OPHN1, ZNF658B, RPL21, OR1M4P, PAX7, RP11-15J10.1, SLC25A45, CHRNA4, GDF3, RHBDL3, HECW1, PPM1K, KIN, USP44, SPSB4, FGFBP3, PNMA8A, SETP5, CHRNB1, LRTM3, PKD1L2,
CELF3, NNAT, GPR137C, PDZD7, PDE1B, MDGA2, JHY, GRM2, DNAH12, MAP2, CAMKV, NEUROD4, ABAT, AS3MT, RP11-146N23.1, POTEI, CDH7, OR4A49P, C2CD3, FGF12, RP11-402K9.1, AKAP6, CCDC177, JAM2, ARF4P2
